regulation of melanin biosynthetic process
Xenopus tropicalis, Gene Ontology annotations

Any process that alters the frequency, rate or extent of the chemical reactions and pathways resulting in the formation of melanin.

Identifier: GO:0048021
Synonyms: regulation of melanin anabolism; regulation of melanin biosynthesis; regulation of melanin formation; regulation of melanin synthesis
Parent terms: is a regulation of secondary metabolite biosynthetic process
Regulates: regulates melanin biosynthetic process
Child terms with annotated genes: positive regulation of melanin biosynthetic process (2)
Aspect: biological process
Evidence codes: IBA biological aspect of ancestor

Genes annotated directly (1):
- mfsd12 (major facilitator superfamily domain containing 12): involved in, IBA

Further genes annotated to more specific terms (2):
- tyrp1 (tyrosinase-related protein 1)
- zeb2 (zinc finger E-box binding homeobox 2)
